Gene class: Ion channel
Species: Homo sapiens
Database: Human Protein Atlas

Genes (335):
CHRNB4 KCNK2 HTR3D KCNC2 HTR3B KCNK13 HTR3C TMEM38A KCNMB2 KCNN3 SLC17A8 GABRA1 CHRNA6 TMC1 ITPR1 CACNB4 GABRA2 GABRQ GRIN3A CALHM2 TTYH3 KCNQ3 TRPV5 KCNIP4 CHRNA4
KCNS2 KCNK16 TMEM175 ORAI3 BEST4 KCNN2 HTR3E KCNE4 KCNJ9 KCNMB4 TMEM63C SLC17A7 GABRA4 CATSPER2 KCNB1 SCN4A SCNN1B TRPM4 CLIC2 GRIK1 CLIC3 GRIK4 CACNG6 CACNB2 MFSD8
KCNK15 KCNJ15 CALHM5 KCNK1 SCN10A KCNB2 KCNJ3 CLCN1 CHRNG TMEM63B KCNJ14 LRRC26 KCNT2 KCNQ5 HCN4 GRIK5 KCNJ1 CLCN2 KCNK3 GRIN2C CLCNKB CHRNA2 TRPV3 KCND2 GLRA2
TRPA1 TRPV6 PACC1 UCP1 ASIC5 CACNG2 LRRC8D GRIK2 CACNA2D3 KCNIP3 TRPC5 TRPM7 GABRG3 KCNK4 CACNA1A CHRND CHRNA7 KCNK18 CACNG7 CHRNA1 KCNJ6 LRRC8A ASIC2 TMCO1 KCNJ8
BEST1 CACNG4 CALHM4 SCN2A KCNJ11 P2RX1 CATSPER4 GABRR3 KCNJ13 TMEM109 CNGB1 KCNC4 CLIC6 GABRA5 SCN3B KCNF1 KCNMB1 HTR3A P2RX5 KCNH3 CACNG8 ANO1 PIEZO2 GRIA3 KCNA6
CNGA2 GRIN3B CLIC1 GRIN2A CLDN17 LRRC55 TPCN2 CNGA1 CACNA1S KCNE1 KCNA2 KCNV1 TRPV4 HCN1 PKD1L2 P2RX4 MCOLN3 KCNH7 NOX5 CACNG3 TRPM5 KCNAB3 KCNJ18 KCNK10 KCNA5
KCNJ16 CHRNB2 KCNJ5 GRID1 PKD1L1 SPESP1-NOX5 GABRG2 KCNQ1 MCOLN2 CLDN4 GLRA3 KCNH8 KCNU1 KCNJ2 PANX2 TRPM1 TRPC7 GRIA4 TRPM3 KCNG3 GABRR2 TRPV1 KCNN4 LRRC52 KCNH5
CFTR PIEZO1 PANX3 P2RX6 P2RX3 GABRP TRPC6 KCNH2 CACNG1 TMEM38B CHRNA3 CACNB1 ANO2 HCN2 STING1 HVCN1 CACNA1F SLC17A6 TTYH2 CACNA1I CACNA1D MCOLN1 KCNG2 TRPM2 KCNQ2
KCNS3 LRRC38 GABRB2 RYR2 KCNK6 GABRD ASIC1 CHRNA9 KCNQ4 NALCN KCNA1 CNGA4 KCND3 CNGA3 KCNA4 TRPM8 KCNA3 KCNK12 CACNA1C KCND1 ITPR2 KCNG4 HCN3 CACNA1H SCN1A
GRIA2 TMC2 KCNH6 CACNA2D4 TRPV2 CLIC4 PKD2L2 KCNMB3 ORAI2 CHRNE KCNA10 PANX1 KCNK17 RYR1 KCNC3 CLCC1 CLCNKA SLC26A6 KCNK9 GABRA3 KCNS1 KCNE2 KCNH4 GRIK3 OTOP1
SCN5A ASIC3 LRRC8B GLRA1 MCU ORAI1 CATSPER1 GRIA1 GABRA6 ZACN CALHM1 CHRNB3 GLRB PKD2 CCDC51 CATSPER3 SCN3A GPHRA GABRE ANO6 TRPC4 SLC26A1 KCNJ10 OTOP2 TRPC1
GRIN1 CACNA1E CACNB3 ASIC4 CHRNA5 CACNA2D2 CHRNA10 KCNH1 TTYH1 TPCN1 GABRG1 KCNG1 TMEM37 CLIC5 GRIN2D KCNT1 SCNN1G SCN9A KCNK5 GABRB3 KCNC1 TRPC3 GRID2 KCNJ4 CHRNB1
SCN11A GABRB1 PKD1L3 SCNN1D TRPM6 KCNMA1 TMEM63A P2RX2 KCNIP2 P2RX7 GPHRB SCN8A LRRC8C CNGB3 KCNA7 KCNN1 CYBB LRRC8E GABRR1 CACNA2D1 SCNN1A PKD2L1 RYR3 CACNA1B KCNK7
BEST2 CALHM3 CALHM6 KCNIP1 GRIN2B BEST3 KCNJ12 ITPR3 KCNV2 CACNA1G
